Gene list: metals
Species: Homo sapiens
Database: Harmonizome dataset GeneRIF Biological Term Annotations
Set type: biological term
Association: gene-biological term associations from literature-supported statements describing functions of genes
Measurement: association by literature curation

Genes (32):
AKR1C1, AKR1C2, AKT1, APP, ATP7A, BAG3, COMMD1, CYP1A1, E2F1, EGFR, F13A1, GSTM1, GSTT1, HFE, JAZF1, MT1G, MT1X, MT2A, MT3, MTHFR, MTOR, NFKB1, PIK3CA, POLH, RTN1,
SERPINE1, SLC39A14, SNCA, SOD1, SUOX, TF, TLR4
